Organism: Homo sapiens
Source: Enrichr library Virus-Host PPI P-HIPSTer 2020
Set type: human proteins that interact, or are predicted to interact, with a virus or viral protein
Resource: http://phipster.org/

Genes (32):
- TPM4 (tropomyosin 4)
- CD8A (CD8 subunit alpha)
- CTNNB1 (catenin beta 1)
- APP (amyloid beta precursor protein)
- SFN (stratifin)
- MTA2 (metastasis associated 1 family member 2)
- CUL3 (cullin 3)
- HSPA4 (heat shock protein family A (Hsp70) member 4)
- YWHAE (tyrosine 3-monooxygenase/tryptophan 5-monooxygenase activation protein epsilon)
- YWHAZ (tyrosine 3-monooxygenase/tryptophan 5-monooxygenase activation protein zeta)
- TRGV3 (T cell receptor gamma variable 3)
- IGSF8 (immunoglobulin superfamily member 8)
- FCHO2 (FCH and mu domain containing endocytic adaptor 2)
- GRB2 (growth factor receptor bound protein 2)
- NPM1 (nucleophosmin 1)
- STAT3 (signal transducer and activator of transcription 3)
- YWHAB (tyrosine 3-monooxygenase/tryptophan 5-monooxygenase activation protein beta)
- TTN (titin)
- ESR1 (estrogen receptor 1)
- VPREB3 (V-set pre-B cell surrogate light chain 3)
- YWHAG (tyrosine 3-monooxygenase/tryptophan 5-monooxygenase activation protein gamma)
- LILRB1 (leukocyte immunoglobulin like receptor B1)
- ATM (ATM serine/threonine kinase)
- YWHAH (tyrosine 3-monooxygenase/tryptophan 5-monooxygenase activation protein eta)
- YWHAQ (tyrosine 3-monooxygenase/tryptophan 5-monooxygenase activation protein theta)
- NCOR2 (nuclear receptor corepressor 2)
- BAG3 (BAG cochaperone 3)
- SRC (SRC proto-oncogene, non-receptor tyrosine kinase)
- PIK3R1 (phosphoinositide-3-kinase regulatory subunit 1)
- VCAM1 (vascular cell adhesion molecule 1)
- STAT1 (signal transducer and activator of transcription 1)
- EP300 (EP300 lysine acetyltransferase)

Gene set: Influenza A virus (A/Puerto Rico/8/1934(H1N1)) HA2 (gene: HA)
